BTK (Bruton tyrosine kinase)
Homo sapiens, KEA3, BioGRID 2021 library

Content: binding partners from BioGRID

Interacting proteins (94):
SPTA1, TLR8, HSP90AA1, LYN, AURKA, GAB1, BCL2L11, RPS6KB2, PRC1, GNAQ, PIK3R3, MDM2, STAT5A, MAP3K4, FADD, POTEKP, TWF1, ARID3A, WAS, TIRAP, TLR6, AFG3L2, HRNR, ATP5F1B, ATP5F1A,
CBL, TUBB4B, CBLB, KRT5, ARRB1, RPS3, MYC, MPP7, TTC9C, PLAU, ERBB3, COASY, TLR9, PLCG2, KHDRBS1, NR2C2, HRAS, EWSR1, SH3BP5, ACTA1, MRPS22, GNB1, NRAS, CORO1C, DDX3X,
AR, KRAS, BLNK, NDUFS1, GRB2, PRKD1, HADHA, HSP90AB3P, EEF1A2, IBTK, APP, KATNB1, FASLG, GAPDH, ACTN1, KIF14, HCK, MYD88, PRKCB, MED28, NHLRC2, IRAK1, CDC37, CAV1, VAV1,
DCPS, RPS6KB1, MYLK2, SFPQ, DBN1, BTK, TLR4, TUBA4A, GTF2I, JAK1, MEOX2, SYK, FLNA, FYN, BECN1, ARHGAP17, MET, ANKRD54, SMURF1
